Organism: Mus musculus
Source: miEAA, GO Annotations indirect mature

microRNAs (34):
- mmu-miR-467f
- mmu-miR-7b-5p
- mmu-miR-190a-5p
- mmu-miR-3473d
- mmu-miR-362-3p
- mmu-miR-24-3p
- mmu-miR-3087-3p
- mmu-miR-129-5p
- mmu-miR-1306-5p
- mmu-miR-541-5p
- mmu-let-7b-5p
- mmu-miR-1896
- mmu-miR-3110-5p
- mmu-miR-329-3p
- mmu-miR-876-5p
- mmu-miR-5125
- mmu-miR-15a-5p
- mmu-miR-466q
- mmu-miR-26a-5p
- mmu-miR-343
- mmu-miR-3473c
- mmu-miR-129-1-3p
- mmu-miR-5116
- mmu-miR-324-3p
- mmu-miR-290a-5p
- mmu-miR-8103
- mmu-miR-674-5p
- mmu-miR-3064-5p
- mmu-miR-669c-3p
- mmu-miR-466f-3p
- mmu-miR-3085-3p
- mmu-miR-129-2-3p
- mmu-miR-3470b
- mmu-miR-292a-5p

microRNA set: sodium ion transmembrane transporter activity (GO:0015081)
